retinal ganglion cell
Danio rerio, ZFIN single-gene phenotypes, by affected structure or process

The set of neurons that receives neural inputs via bipolar, horizontal and amacrine cells. The axons of these cells make up the optic nerve.

Identifier: ZFA:0009310
Synonyms: gangliocyte; RGC
Parent terms: is a CNS neuron (sensu Vertebrata); part of retinal ganglion cell layer
Aspect: zebrafish anatomy

Genes whose perturbation gives this phenotype (111):
- adcy8 (adenylate cyclase 8 (brain)): (axon mislocalised) WT + MO1-adcy8 ZDB-PUB-100601-16; (axon mislocalised) WT + MO2-adcy8 ZDB-PUB-100601-16; (axon mislocalised) WT + MO1-adcy8 + MO2-adcy8 ZDB-PUB-100601-16
- ahctf1 (AT-hook containing transcription factor 1): (decreased amount) ahctf1<ti262c/ti262c> ZDB-PUB-081105-5
- ahi1 (Abelson helper integration site 1): (axon extension process quality) AB + MO1-ahi1 ZDB-PUB-190406-12; (axon decreased length) AB + MO1-ahi1 ZDB-PUB-190406-12; (axon decreased length) AB + CRISPR1-ahi1 ZDB-PUB-190406-12; 1 more
- alcama (activated leukocyte cell adhesion molecule a): (decreased amount) WT + MO1-alcama + MO1-tp53 ZDB-PUB-090106-20; (decreased amount) s356tTg + MO1-alcama + MO1-tp53 ZDB-PUB-090106-20
- alcamb (activated leukocyte cell adhesion molecule b): (decreased amount) s356tTg + MO1-alcamb ZDB-PUB-090106-20
- anln (anillin, actin binding protein): (asymmetric cell division process quality) AB + MO2-anln ZDB-PUB-150207-5; (asymmetric cell division process quality) AB + MO1-anln ZDB-PUB-150207-5
- apobb.1 (apolipoprotein Bb, tandem duplicate 1): (decreased amount) AB + MO1-apobb.1 ZDB-PUB-101115-20; (decreased amount) AB + MO2-apobb.1 ZDB-PUB-101115-20
- atoh7 (atonal bHLH transcription factor 7): (absent) atoh7<th241/th241>; cu2Tg ZDB-PUB-200719-6; (decreased amount) zc7Tg + MO1-atoh7 ZDB-PUB-091030-1; (absent) atoh7<th241/th241> ZDB-PUB-150207-5; 2 more
- atoh8 (atonal bHLH transcription factor 8): (decreased amount) AB + MO1-atoh8 + MO5-tp53 ZDB-PUB-100614-28
- aus: (protruding) aus<t294> ZDB-PUB-990507-9
- boc (BOC cell adhesion associated, oncogene regulated): (axon misrouted) boc<ty54z/ty54z> ZDB-PUB-970210-35
- brd: (axon displaced) brd<tv59y/tv59y> ZDB-PUB-970210-36; (axon displaced) brd<tc265z/tc265z> ZDB-PUB-970210-36; (axon displaced) brd<tp41z/tp41z> ZDB-PUB-970210-36; 15 more
- brd2a (bromodomain containing 2a): (decreased distribution) AB + MO3-brd2a ZDB-PUB-170528-4
- casp3a (caspase 3, apoptosis-related cysteine peptidase a): (collateral sprouting in absence of injury occurrence) WT + MO1-casp3a ZDB-PUB-140303-21; (axon collateral physical object quality) WT + MO1-casp3a ZDB-PUB-140303-21; (neuron remodeling decreased process quality) WT + MO1-casp3a ZDB-PUB-140303-21; 2 more
- casp9 (caspase 9, apoptosis-related cysteine peptidase): (axon physical object quality) WT + MO2-casp9 ZDB-PUB-140303-21; (axon collateral physical object quality) WT + MO1-casp9 ZDB-PUB-140303-21; (cysteine-type endopeptidase activity decreased occurrence) WT + MO1-casp9 ZDB-PUB-140303-21; 5 more
- cct5 (chaperonin containing TCP1, subunit 5 (epsilon)): (decreased amount) cct5<tf212b/tf212b> (TU) ZDB-PUB-230321-37
- cdh11 (cadherin 11, type 2, OB-cadherin (osteoblast)): (neuron projection mislocalised) WT + MO3-cdh11 ZDB-PUB-120117-23; (neuron projection mislocalised) WT + MO1-cdh11 ZDB-PUB-120117-23; (neuron projection mislocalised) WT + MO2-cdh11 ZDB-PUB-120117-23
- cdh4 (cadherin 4, type 1, R-cadherin (retinal)): (neuron projection physical object quality) WT + MO2-cdh4 ZDB-PUB-050603-2; (decreased amount) WT + MO1-cdh4 ZDB-PUB-050603-2; (decreased amount) WT + MO2-cdh4 ZDB-PUB-050603-2; 3 more
- cdk1 (cyclin dependent kinase 1): (decreased amount) cdk1<tju1/tju1>; cu2Tg; jh1Tg ZDB-PUB-210410-2
- cdk10 (cyclin dependent kinase 10): (decreased amount) as8Tg + MO1-cdk10 + MO4-tp53 ZDB-PUB-130816-36
- chaf1b (chromatin assembly factor 1, subunit B): (decreased amount) chaf1b<t24412/t24412>; sb15Tg (TU) ZDB-PUB-071227-18
- chd7 (chromodomain helicase DNA binding protein 7): (decreased amount) AB + MO1-chd7 ZDB-PUB-120301-9
- chm (CHM Rab escort protein): (apoptotic) chm<ru848/ru848> ZDB-PUB-090106-39
- cnnm4b (cyclin and CBS domain divalent metal cation transport mediator 4b): (decreased amount) WT + MO1-cnnm4b ZDB-PUB-090819-1
- col4a5 (collagen type IV alpha 5 chain): (retinal ganglion cell axon guidance decreased process quality) col4a5<s510/s510>; s318tTg ZDB-PUB-151010-2
- col4a6 (collagen, type IV, alpha 6): (retinal ganglion cell axon guidance decreased process quality) col4a6<rk18/rk18>; s318tTg ZDB-PUB-151010-2
- crb2a (crumbs cell polarity complex component 2a): (increased distribution) AB + MO3-crb2a + MO4-crb2a ZDB-PUB-080825-4; (disorganized) AB + MO3-crb2a + MO4-crb2a ZDB-PUB-080825-4
- csf1ra (colony stimulating factor 1 receptor, a): (undifferentiated) WT + MO1-csf1ra ZDB-PUB-120416-7
- cybb (cytochrome b-245 beta chain): (axon mislocalised) cybb<pu22/pu22> (AB) ZDB-PUB-180530-1
- cyfip1 (cytoplasmic FMR1 interacting protein 1): (axon extension delayed) WT + CRISPR1-cyfip1 ZDB-PUB-190716-14
- cyfip2 (cytoplasmic FMR1 interacting protein 2): (axon displaced) cyfip2<tr230b/tr230b> ZDB-PUB-970210-36; (axon organization quality) cyfip2<ta229f/ta229f> ZDB-PUB-970210-36; (axon irregular spatial pattern) cyfip2<tr230b/tr230b> ZDB-PUB-970210-36; 9 more
- dab1a (DAB adaptor protein 1a): (neuron projection mislocalised) dab1a<ic3031/ic3031>; s356tTg ZDB-PUB-180214-4
- dagla (diacylglycerol lipase, alpha): (axon hypoplastic) WT + MO1-dagla ZDB-PUB-160915-7
- dctn1a (dynactin subunit 1a): (increased amount) dctn1a<s309/s309> (TL) ZDB-PUB-080924-4; (increased amount) dctn1a<s309/s309>; rw021Tg (TL) ZDB-PUB-080924-4; (mislocalised) dctn1a<s309/s309>; rw021Tg (TL) ZDB-PUB-080924-4; 2 more
- dfd: (axon irregular spatial pattern) dfd<tj241a/tj241a> ZDB-PUB-970210-36
- disp1 (dispatched RND transporter family member 1): (axon disorganized) disp1<tm15a/tm15a> ZDB-PUB-970210-35; (axon misrouted) disp1<tm15a/tm15a> ZDB-PUB-970210-35; (axon displaced to eye) disp1<tm15a/tm15a> ZDB-PUB-970210-35; 17 more
- dzip1 (DAZ interacting zinc finger protein 1): (axon ipsilateral to eye) dzip1<ts294e/ts294e> ZDB-PUB-970210-35; (axon displaced to diencephalon) dzip1<ts294e/ts294e> ZDB-PUB-970210-35; (neuron differentiation decreased process quality) dzip1<ts294e/ts294e> ZDB-PUB-220315-33; 5 more
- egr1 (early growth response 1): (dendrite morphogenesis decreased occurrence) AB + MO6-egr1 ZDB-PUB-130222-28
- epb41l5 (erythrocyte membrane protein band 4.1 like 5): (increased distribution) epb41l5<b781/b781> ZDB-PUB-080825-4; (disorganized) epb41l5<b781/b781> ZDB-PUB-080825-4
- ext2 (exostosin glycosyltransferase 2): (axon branched) ext2<tw25e/tw25e> ZDB-PUB-970210-36; (axon misrouted) ext2<tw25e/tw25e> ZDB-PUB-970210-35; (axon branched) ext2<to273b/to273b> ZDB-PUB-970210-36; 13 more
- extl3 (exostosin like glycosyltransferase 3): (axon branched) extl3<te242/te242> ZDB-PUB-970210-36; (axon displaced) extl3<te242/te242> ZDB-PUB-970210-36; (axon organization quality) extl3<te242/te242> ZDB-PUB-970210-36; 30 more
- fkrp (fukutin related protein): (decreased amount) fkrp<zf3515/zf3515> (TU) ZDB-PUB-210601-1
- fut8a (fucosyltransferase 8a (alpha (1,6) fucosyltransferase)): (decreased amount) AB + MO1-fut8a ZDB-PUB-101115-20
- gjd2a: (absent) gjd2a<fh437/fh437> ZDB-PUB-210605-2
- gli1 (GLI family zinc finger 1): (axon displaced to diencephalon) gli1<te370a/te370a> ZDB-PUB-970210-35; (axon misrouted) gli1<tm276b/tm276b> ZDB-PUB-970210-35; (axon misrouted) gli1<ts269/ts269> ZDB-PUB-970210-35; 6 more
- gli2a (GLI family zinc finger 2a): (axon displaced to diencephalon) gli2a<ty17a/ty17a> ZDB-PUB-970210-35; (axon ipsilateral to eye) gli2a<ty17a/ty17a> ZDB-PUB-970210-35; (axon misrouted) gli2a<ty17a/ty17a> ZDB-PUB-970210-35; 3 more
- gna: (axon defasciculated) gna<tc236z/tc236z> ZDB-PUB-970210-36; (axon organization quality) gna<tc236z/tc236z> ZDB-PUB-970210-36; (axon displaced) gna<tc236z/tc236z> ZDB-PUB-970210-36
- guca1c (guanylate cyclase activator 1C): (apoptotic process increased occurrence) guca1c<ucl1/ucl1> (AB) ZDB-PUB-200520-1
- hes4 (hes family bHLH transcription factor 4): (decreased amount) her9<uky2/uky2> ZDB-PUB-200711-8
- hsf1 (heat shock transcription factor 1): (decreased amount) WT + MO1-hsf1 ZDB-PUB-061227-12
- ift54 (intraflagellar transport 54): (axon neuron projection quality) traf3ip1<tp49d/tp49d>; jf7Tg ZDB-PUB-240613-8
- igf1ra (insulin like growth factor 1a receptor): (absent) WT + MO1-igf1ra + MO2-igf1ra ZDB-PUB-060531-4
- igf1rb (insulin like growth factor 1b receptor): (absent) WT + MO1-igf1rb + MO2-igf1rb ZDB-PUB-060531-4
- insm1a (INSM transcriptional repressor 1a): (decreased amount) WT + MO3-insm1a ZDB-PUB-130709-31
- irx1a (iroquois homeobox 1a): (decreased amount) WT + MO3-irx1a ZDB-PUB-060210-6; (decreased amount) WT + MO2-irx1a ZDB-PUB-060210-6
- islr2 (immunoglobulin superfamily containing leucine rich repeat 2): (axon misaligned towards optic tectum ipsilateral side) islr2<sa82/sa82> ZDB-PUB-151024-9
- kif5aa (kinesin family member 5A, a): (anterograde axonal transport of mitochondrion decreased occurrence) kif5aa<ic3023/ic3023> ZDB-PUB-150616-2; (axon terminus has fewer parts of type retinal ganglion cell mitochondrion) kif5aa<ic3023/ic3023> ZDB-PUB-150616-2; (axon terminus increased branchiness) kif5aa<ic3024/ic3024>; s318tTg ZDB-PUB-150616-2; 11 more
- lama1 (laminin subunit alpha 1): (poorly differentiated) lama1<tp82/tp82> ZDB-PUB-970210-35; (cell body mislocalised) lama1<tp82/tp82> ZDB-PUB-970210-35; (axon disorganized) lama1<tp82/tp82> ZDB-PUB-970210-35; 59 more
- lamb1a (laminin subunit beta 1a): (axon misrouted) lamb1a<ti228b/ti228b> ZDB-PUB-970210-35; (axon ipsilateral to eye) lamb1a<ti228b/ti228b> ZDB-PUB-970210-35; (axon ipsilateral to eye) lamb1a<tp42/tp42> ZDB-PUB-970210-35; 11 more
- lamc1 (laminin subunit gamma 1): (axon misrouted) lamc1<tf215b/tf215b> ZDB-PUB-970210-35; (axon ipsilateral to eye) lamc1<tf215b/tf215b> ZDB-PUB-970210-35; (axon misrouted) lamc1<to216a/to216a> ZDB-PUB-970210-35; 15 more
- lhx2b (LIM homeobox 2b): (axon misrouted) lhx2b<tv42z/tv42z> ZDB-PUB-970210-35; (axon ipsilateral to eye) lhx2b<tv42z/tv42z> ZDB-PUB-970210-35; (axon ipsilateral to brain ipsilateral region) lhx2b<tv42z/tv42z> ZDB-PUB-121220-30; 2 more
- mapk14a (mitogen-activated protein kinase 14a): (axon collateral physical object quality) WT + MO1-mapk14a ZDB-PUB-140303-21; (collateral sprouting in absence of injury occurrence) WT + MO1-mapk14a ZDB-PUB-140303-21; (neuron remodeling decreased process quality) WT + MO1-mapk14a ZDB-PUB-140303-21; 2 more
- marcksl1a (MARCKS-like 1a): (decreased amount) WT + MO1-marcksl1a ZDB-PUB-160825-7; (aplastic/hypoplastic) WT + MO1-marcksl1a ZDB-PUB-160825-7; (mislocalised) WT + MO1-marcksl1a ZDB-PUB-160825-7
- marcksl1b (MARCKS-like 1b): (decreased amount) WT + MO2-marcksl1b ZDB-PUB-160825-7; (aplastic/hypoplastic) WT + MO2-marcksl1b ZDB-PUB-160825-7
- med13b (mediator complex subunit 13b): (absent) AB + MO2-med13b ZDB-PUB-140820-1
- mib1 (MIB E3 ubiquitin protein ligase 1): (axon increased accumulation retina ventral region) mib1<ta52b/ta52b> ZDB-PUB-140812-8; (dead) mib1<hi904Tg> ZDB-PUB-101115-11
- mif (macrophage migration inhibitory factor): (decreased amount) WT + MO3-mif ZDB-PUB-071219-3
- mmp14a (matrix metallopeptidase 14a (membrane-inserted)): (decreased amount) WT + MO4-mmp14a + MO5-tp53 ZDB-PUB-130125-14
- mob4 (MOB family member 4, phocein): (axon extension arrested) mob4<pc43/pc43>; rw021Tg ZDB-PUB-220624-17
- mycbp2 (MYC binding protein 2): (axon irregular spatial pattern) mycbp2<tn207b/tn207b> ZDB-PUB-970210-36; (axon displaced) mycbp2<tn207b/tn207b> ZDB-PUB-970210-36; (axon aggregated) mycbp2<th36b/th36b> ZDB-PUB-970210-35; 61 more
- myoc (myocilin): (absent) myoc<ucl2/ucl2> (AB) ZDB-PUB-210213-9
- ndr2 (nodal-related 2): (axon ipsilateral to eye) ndr2<tf219/tf219> ZDB-PUB-970210-35; (axon misrouted) ndr2<tf219/tf219> ZDB-PUB-970210-35; (axon ipsilateral to eye) ndr2<te262c/te262c> ZDB-PUB-970210-35; 1 more
- olfm1a (olfactomedin 1a): (decreased amount) WT + MO1-olfm1a ZDB-PUB-080801-19; (nucleus apoptotic) WT + MO1-olfm1a ZDB-PUB-080801-19
- pard3ab (par-3 family cell polarity regulator alpha, b): (axon decreased branchiness) WT + MO7-pard3ab ZDB-PUB-131218-29; (collateral sprouting in absence of injury decreased process quality) WT + MO7-pard3ab ZDB-PUB-131218-29
- pard6gb (par-6 family cell polarity regulator gamma b): (axon decreased branchiness) WT + MO3-pard6gb ZDB-PUB-131218-29; (collateral sprouting in absence of injury decreased process quality) WT + MO3-pard6gb ZDB-PUB-131218-29
- park7 (parkinson protein 7): (decreased amount) park7<ub2000/ub2000> ZDB-PUB-211230-3
- pigk (phosphatidylinositol glycan anchor biosynthesis, class K): (axon organization quality) pigk<tt261/tt261> ZDB-PUB-970210-36; (axon organization quality) pigk<tt261/tt261> ZDB-PUB-970210-34; (axon defasciculated) pigk<tt261/tt261> ZDB-PUB-970210-34; 3 more
- pik3ca (phosphatidylinositol-4,5-bisphosphate 3-kinase, catalytic subunit alpha): (axon decreased branchiness) WT + MO1-pik3ca ZDB-PUB-131218-29
- pik3cd (phosphatidylinositol-4,5-bisphosphate 3-kinase, catalytic subunit delta): (axon decreased branchiness) WT + MO1-pik3cd ZDB-PUB-131218-29
- pomt1 (protein-O-mannosyltransferase 1): (axon spatial pattern) pomt1<sa14667/sa14667> (AB) ZDB-PUB-240126-13; (axon defasciculated) pomt1<sa14667/sa14667> (AB) ZDB-PUB-240126-13
- prim1 (DNA primase subunit 1): (absent) prim1<rw255/rw255> (RW) ZDB-PUB-080306-9
- ptch2 (patched 2): (axon ipsilateral to eye) ptch2<tc294z/tc294z> ZDB-PUB-970210-35; (cell body mislocalised) ptch2<tc294z/tc294z> ZDB-PUB-970210-35; (axon disorganized) ptch2<tc294z/tc294z> ZDB-PUB-080519-2
- ptf1a (pancreas associated transcription factor 1a): (absent) ptf1a<sa126/sa126>; nns5Tg + MO1-ptf1a + MO4-ptf1a + MO4-tp53 ZDB-PUB-161116-6
- qtman (queuosine-tRNA mannosyltransferase): (absent) AB + MO1-gtdc1 ZDB-PUB-170404-16
- rab11fip4a (RAB11 family interacting protein 4 (class II) a): (decreased amount) WT + MO1-rab11fip4a ZDB-PUB-060210-4
- rb1 (retinoblastoma 1): (axon morphology) rb1<te226a/+>; rb1<ty85d/+> ZDB-PUB-121206-46; (axon morphology) rb1<te226a/te226a> ZDB-PUB-121206-46; (axon misrouted) rb1<te226a/te226a> ZDB-PUB-121206-46
- reln (reelin): (neuron projection mislocalised) s318tTg + MO1-reln ZDB-PUB-180214-4; (neuron projection mislocalised) reln<ic3032/ic3032>; s356tTg ZDB-PUB-180214-4
- robo2 (roundabout, axon guidance receptor, homolog 2 (Drosophila)): (collateral sprouting in absence of injury occurrence) robo2<ti272z/ti272z> ZDB-PUB-140303-21; (axon displaced to diencephalon ventral region) robo2<te378/te378> ZDB-PUB-970210-35; (axon misrouted) robo2<te378/te378> ZDB-PUB-970210-35; 28 more
- rtn4a (reticulon 4a): (axon guidance process quality) s356tTg + MO9-rtn4a ZDB-PUB-140513-98; (axon guidance process quality) WT + MO9-rtn4a ZDB-PUB-140513-98
- rtn4b (reticulon 4b): (neuron projection immature) t10Tg + MO2-rtn4b ZDB-PUB-140513-98; (axon guidance process quality) s356tTg + MO2-rtn4b ZDB-PUB-140513-98; (axon guidance process quality) WT + MO2-rtn4b ZDB-PUB-140513-98; 1 more
- sec13 (SEC13 homolog, nuclear pore and COPII coat complex component): (decreased amount) WT + MO2-sec13 ZDB-PUB-130408-14; (nuclear pore malformed) sec13<sq198/sq198> ZDB-PUB-140513-356; (endoplasmic reticulum morphology) sec13<sq198/sq198> ZDB-PUB-140513-356
- sigmar1 (sigma receptor chaperone 1): (decreased amount) sigmar1<f19/f19> ZDB-PUB-211025-40
- slbp (stem-loop histone mRNA binding protein): (decreased amount) slbp<ty77e/ty77e>; rw021Tg ZDB-PUB-190130-16; (decreased amount) slbp<rw440/rw440>; rw021Tg ZDB-PUB-140812-8; (axon mislocalised) slbp<ty77e/ty77e> ZDB-PUB-190130-16; 2 more
- slc12a5b (solute carrier family 12 member 5b): (decreased functionality) AB + MO1-slc12a5b ZDB-PUB-100601-2
- slc17a6b (solute carrier family 17 member 6b): (axon displaced) slc17a6b<tc257z/tc257z> ZDB-PUB-970210-36; (axon irregular spatial pattern) slc17a6b<tc257z/tc257z> ZDB-PUB-970210-36; (axon defasciculated) slc17a6b<tc257z/tc257z> ZDB-PUB-970210-36; 1 more
- slc25a46 (solute carrier family 25 member 46): (dendrite decreased amount) WT + MO1-slc25a46 ZDB-PUB-150715-10; (axon shortened) zc7Tg + MO1-slc25a46 ZDB-PUB-150715-10
- slc35b2 (solute carrier family 35 member B2): (axon displaced) slc35b2<to216z/to216z> ZDB-PUB-970210-36; (axon branched) slc35b2<to216z/to216z> ZDB-PUB-970210-36; (axon misrouted) slc35b2<to216z/to216z> ZDB-PUB-970210-35; 1 more
- slit1a (slit homolog 1a (Drosophila)): (cysteine-type endopeptidase activity decreased occurrence) WT + MO1-slit1a ZDB-PUB-140303-21; (axon physical object quality) WT + MO1-slit1a ZDB-PUB-140303-21
- smo (smoothened, frizzled class receptor): (axon guidance process quality) smo<b641/b641> (AB) ZDB-PUB-010927-3
- spg11 (SPG11 vesicle trafficking associated, spatacsin): (decreased amount) WT + MO1-spg11 ZDB-PUB-100420-31
- ssbp1 (single-stranded DNA binding protein 1): (decreased amount) WT + MO2-ssbp1 ZDB-PUB-190713-5; (decreased amount) WT + MO1-ssbp1 ZDB-PUB-190713-5
- tenm3 (teneurin transmembrane protein 3): (dendrite displaced to retinal inner nuclear layer) s1999tTg; zc60Tg + MO1-tenm3 ZDB-PUB-131202-11; (dendrite displaced to retinal outer plexiform layer) s1999tTg; zc60Tg + MO1-tenm3 ZDB-PUB-131202-11; (dendrite guidance process quality) WT + MO1-tenm3 ZDB-PUB-131202-11; 11 more
- top2b (DNA topoisomerase II beta): (dendrite morphology) top2b<s380/s380> (TL) ZDB-PUB-110603-15
- ube3d (ubiquitin protein ligase E3D): (decreased amount) TU + MO2-ube3d ZDB-PUB-200403-152; (decreased amount) TU + MO1-ube3d ZDB-PUB-200403-152
- vldlr (very low density lipoprotein receptor): (neuron projection mislocalised) vldlr<ic3030/ic3030>; s356tTg ZDB-PUB-180214-4
- vps4a (vacuolar protein sorting 4 homolog A): (increased amount) vps4a<st201/st201> ZDB-PUB-241027-6
- wdr36 (WD repeat domain 36): (nucleolus morphology) wdr36<hi3630aTg/hi3630aTg> ZDB-PUB-080515-6; (nucleolus increased size) wdr36<hi3630aTg/hi3630aTg> ZDB-PUB-080515-6
- wfs1a (Wolfram syndrome 1a (wolframin)): (decreased amount) wfs1a<sa10021/sa10021> (AB) ZDB-PUB-211019-4
- wfs1b (Wolfram syndrome 1b (wolframin)): (decreased amount) wfs1b<sa16422/sa16422> (AB) ZDB-PUB-211019-4
- woe: (axon displaced) woe<tr221z/tr221z> ZDB-PUB-970210-36; (axon organization quality) woe<tr221z/tr221z> ZDB-PUB-970210-36
- znf644a (zinc finger protein 644a): (absent) AB + MO1-znf644a ZDB-PUB-160823-4
